D-amino-acid oxidase activity
Candida tropicalis MYA-3404, Gene Ontology annotations

Catalysis of the reaction: a D-alpha-amino acid + H2O + O2 = a 2-oxocarboxylate + H2O2 + NH4+.

Identifier: GO:0003884
Parent terms: is a primary methylamine oxidase activity
Aspect: molecular function
Evidence codes: IEA electronic annotation

Genes annotated directly (2):
- DAO1 (Dao1p): enables, IEA
- IFG3 (Ifg3p): enables, IEA
